# dyshidrosis

Organism: Homo sapiens
Source: Harmonizome dataset DISEASES Text-mining Gene-Disease Association Evidence Scores
Set type: disease
Association: gene-disease associations from automated text-mining of biomedical literature
Measurement: association by text-mining

Genes (17):
SPINK6, SPINK9, TPMT, TGM5, PCLAF, CCL20, PDE4A, COL17A1, KRT14, C3, GZMB, PRF1, PTHLH, SELP, NPS, TTR, TNFRSF1B
